Organism: Rattus norvegicus
Source: Rat Genome Database disease ontology annotations
Evidence codes: ISO sequence orthology

Genes annotated directly (1):
- Mybpc3 (myosin binding protein C3): ISO from OMIM; ISO from ClinVar PMID:11499718; ISO from ClinVar PMID:39001760

Disease: dilated cardiomyopathy 1MM
A dilated cardiomyopathy that has material basis in heterozygous mutation in the MYBPC3 gene on chromosome 11p11.
Identifier: DOID:0081158
Synonyms: CMD1MM; Left Ventricular Noncompaction 10; LVNC10
Parent terms: is a autosomal dominant disease; is a Dilated Cardiomyopathy with Left Ventricular Noncompaction
